Organism: Sus scrofa
Source: miEAA, miRBase Seed family mature

microRNAs (1):
ssc-miR-423-5p

microRNA set: GAGGGGC
